Haematopoietic cells, Blood
Homo sapiens, singleCellBase

Papers: Multipotent RAG1+ progenitors emerge directly from haemogenic endothelium in Human pluripotent stem cell-derived haematopoietic organoids
Tissue: Blood

Markers, PMID 31907413 (2):
RUNX1, SPI1

Markers, PMID 31907413 (2):
- RUNX1 (RUNX family transcription factor 1)
- SPI1 (Spi-1 proto-oncogene)
